Organism: Canis lupus familiaris
Source: Gene Ontology annotations
Aspect: molecular function
Evidence codes: IEA electronic annotation

Genes annotated directly (3):
- TTLL10: enables, IEA
- TTLL3: enables, IEA
- TTLL8: enables, IEA

GO term: protein-glycine ligase activity
Catalysis of the reaction: ATP + glycine + L-glutamyl-[protein] = ADP + glycyl-L-glutamyl-[protein] + H+ + phosphate.
Identifier: GO:0070735
Synonyms: protein glycylase activity
Parent terms: is a acid-amino acid ligase activity; is a catalytic activity, acting on a protein
Child terms with annotated genes: protein-glycine ligase activity, initiating (2); protein-glycine ligase activity, elongating (1)
